# Cryopyrin-Associated Periodic Syndromes

Organism: Homo sapiens
Source: DisGeNET, curated associations
Class: Disease or Syndrome

Associated genes (4):
- NLRP3 (NLR family pyrin domain containing 3): score 0.50; CTD; 3 papers
- MME (membrane metalloendopeptidase): score 0.30; CTD; 1 papers
- PLCG2 (phospholipase C gamma 2): score 0.30; CTD; 0 papers
- NLRC4 (NLR family CARD domain containing 4): score 0.30; CTD; 0 papers

UMLS: C2316212
